NOTCH2
Homo sapiens, Harmonizome dataset Pathway Commons Protein-Protein Interactions

notch 2. This gene encodes a member of the Notch family. Members of this Type 1 transmembrane protein family share structural characteristics including an extracellular domain consisting of multiple epidermal growth factor-like (EGF) repeats, and an intracellular domain consisting of multiple, different domain types. Notch family members play a role in a variety of developmental processes by controlling cell fate decisions. The Notch signaling network is an evolutionarily conserved intercellular signaling pathway which regulates interactions between physically adjacent cells. In Drosophilia, notch interaction with its cell-bound ligands (delta, serrate) establishes an intercellular signaling pathway that plays a key role in development. Homologues of the notch-ligands have also been identified in human, but precise interactions between these ligands and the human notch homologues remain to be determined. This protein is cleaved in the trans-Golgi network, and presented on the cell surface as a heterodimer. This protein functions as a receptor for membrane bound ligands, and may play a role in vascular, renal and hepatic development. Two transcript variants encoding different isoforms have been found for this gene. [provided by RefSeq, Jan 2011] (NCBI Entrez Gene Database, 4853)

Link: http://www.ncbi.nlm.nih.gov/gene/4853
Set type: interacting protein
Association: protein-protein associations from low-throughput or high-throughput protein-protein interaction data
Measurement: association by data aggregation

Genes (178):
CCP110, ABRAXAS2, FUBP3, AMER1, NDUFV1, TMED2, ASB14, SIN3A, CNTROB, PARD3, CEP72, ADAM17, AMOTL1, MIPOL1, ATP2A1, GRIP1, PSEN2, PPP6R1, SMC3, TANC2, CYLD, KIAA1671, NIN, ANAPC5, FURIN,
ANKRD28, NCSTN, TRIM27, PTPN13, SSX2IP, PHLDB2, NUMB, ANAPC1, SIPA1L3, B4GALT1, EGFL7, SORBS1, NCOR2, TJP2, ATP2A2, GIGYF1, MPDZ, TNRC6B, ST3GAL3, PSENEN, RADIL, ERC1, PSMB1, DTX1, APH1B,
LZTS2, RBM15, CPAP, FAM193A, POGLUT1, PLEKHA5, POFUT1, RCN2, SEL1L, NCKAP5L, PCMT1, JAG2, NFATC4, CGN, BAG2, ST3GAL6, MAGED1, UBR5, NINL, FBF1, ACACB, ADAM10, NUP160, DLL1, CSPP1,
CIRSR, MYOC, OFD1, PPP6C, PTPN14, CCDC88C, PATJ, TCHP, SHKBP1, CEP85, GSK3B, RASSF8, ATP2A3, TJP1, TRIM41, MFNG, PLEKHG1, UBC, MIB1, PPP1R9B, CEP89, PKP4, FBXW7, DNAJB1, HECTD1,
CTNNB1, PCM1, SNX18, EPS8, SEC24C, ANKRD44, PLAUR, PAK4, MAML3, MAML2, KRI1, NDUFV2, AMOT, CEP192, ST3GAL4, STXBP4, ECPAS, MIA3, NEK4, PPP1R9A, TP53BP2, PPFIBP1, SPICE1, RASAL2, CCDC77,
MAGI1, PPP6R2, ZNF8, JCAD, EIF4ENIF1, SPEN, APH1A, CCDC85C, MIB2, SMC1A, ARHGEF2, CNTN1, NOTCH1, APC, TBK1, SIPA1L2, RFNG, SIPA1L1, ALMS1, RBPJL, PPFIA1, MPHOSPH9, USP10, TBKBP1, TRIM37,
BAG5, MTMR3, JAG1, PLEKHA1, LFNG, NME7, CEP295, AMOTL2, PPP1R13B, ENTR1, LATS2, PSEN1, MOB1A, MAML1, RAB6A, LIMD1, PLEKHA7, CRKL, SEC16A, CPVL, LIN7C, USP54, KIAA1549, PALS1, RAD21,
PDZD11, RBPJ, SMAD1
